# negative regulation of defense response (GO:0031348)

Organism: Caenorhabditis elegans
Source: WormEnrichr library Coexpression Predicted GO Biological Process 2018
Set type: genes predicted for the term from their co-expression with genes already linked to it

Genes (155):
aat-5, abt-2, abts-3, ace-2, acy-3, aex-3, atgp-1, bar-1, camt-1, catp-1, catp-7, cebp-1, ceh-18, ckr-2, clip-1, clp-4, cpna-1, cpna-5, daf-5, deb-1, dkf-2, dlk-1, dop-5, dyn-1, eat-6,
eef-1A.2, egl-10, egl-15, egl-19, egl-2, egl-44, egl-8, eps-8, exc-5, F21D12.3, F43B10.1, F54D1.6, fbxl-1, frm-1, gap-1, gar-1, gbb-1, gcy-28, gon-1, gon-2, gpa-3, gpcp-1, gtl-1, haf-7, hda-4,
hif-1, hlh-11, hlh-30, ida-1, jph-1, kcc-2, kin-1, kin-2, kin-29, klc-2, klf-1, klu-2, let-23, let-805, lfe-2, lgc-39, lgc-50, lin-14, lin-18, lin-2, lin-59, madf-9, marc-5, mbl-1, mca-2,
mca-3, mef-2, mgl-2, mlk-1, mnk-1, mrp-1, mrp-2, nca-2, ncr-1, ncx-4, nep-2, nhr-3, nhr-6, nhx-4, nkb-1, nkb-3, npr-28, olrn-1, par-1, pat-12, pde-1, pde-4, pde-6, pdfr-1, pept-3,
pkc-1, plc-1, pry-1, ptl-1, ptp-3, qui-1, rbc-1, rbf-1, rig-6, saeg-1, sek-1, sem-4, slo-1, slo-2, sma-5, sma-9, soc-2, syx-2, tat-2, tax-6, tmc-1, tom-1, tpa-1, trak-1, trk-1,
trp-2, tub-2, twk-8, unc-10, unc-103, unc-13, unc-14, unc-16, unc-18, unc-2, unc-36, unc-43, unc-44, unc-49, unc-53, unc-64, unc-68, unc-7, unc-73, unc-79, unc-80, unc-82, unc-83, unc-9, vab-19,
Y47G6A.5, Y92H12A.2, ZC190.4, zfh-2, zip-2
